Organism: Homo sapiens
Source: Harmonizome dataset CTD Gene-Chemical Interactions
Set type: chemical
Association: gene-chemical associations by manual literature curation
Measurement: association by literature curation

Genes (12):
CYP19A1, NR3C1, SLC22A2, SRD5A2, PGR, AR, CYP1A1, NRIP1, NCOA1, ESR1, PCNA, KLK3

Gene list: Methyltestosterone
A 17beta-hydroxy steroid that is testosterone bearing a methyl group at the 17alpha position. (Chemical Entities of Biological Interest Ontology, CHEBI_27436)
Link: http://ctdbase.org/detail.go?type=chem&acc=D008777
